Phenotype: Reduced circulating vitamin B6 circulating
Species: Homo sapiens
Database: Human Phenotype Ontology gene annotations
Description: An abnormally decreased concentration of vitamin B6 in the blood circulation.
Identifier: HP:0008326
Synonyms: Reduced circulating vitamin B6 level; Reduced vitamin b6 levels; Vitamin B6 deficiency
Parent terms: is a Abnormal circulating vitamin B6 concentration

Genes with this phenotype in their diseases (2):
- ALDH4A1 (aldehyde dehydrogenase 4 family member A1): Hyperprolinemia type 2 (ORPHA:79101, frequent)
- TTR (transthyretin): carpal tunnel syndrome 1 (OMIM:115430)
